# Liddle Syndrome

Organism: Homo sapiens
Source: Harmonizome dataset DisGeNET Gene-Disease Associations
Set type: disease
Association: gene-disease associations curated from genetic association studies
Measurement: genetic association by data aggregation from genome-wide association and other genetic association studies

OMIM mapping confirmed by DO. [SN]. (Human Disease Ontology, DOID_0050477)

Genes (19):
- AGT (angiotensinogen)
- ASIC5 (acid sensing ion channel subunit family member 5)
- CBLL2 (Cbl proto-oncogene like 2)
- CFTR (CF transmembrane conductance regulator)
- CYP11B1 (cytochrome P450 family 11 subfamily B member 1)
- CYP11B2 (cytochrome P450 family 11 subfamily B member 2)
- HGS (hepatocyte growth factor-regulated tyrosine kinase substrate)
- HMBS (hydroxymethylbilane synthase)
- HSD11B2 (hydroxysteroid 11-beta dehydrogenase 2)
- MUL1 (mitochondrial E3 ubiquitin protein ligase 1)
- NEDD4 (NEDD4 E3 ubiquitin protein ligase)
- NEDD4L (NEDD4 like E3 ubiquitin protein ligase)
- NR3C2 (nuclear receptor subfamily 3 group C member 2)
- PRKN (parkin RBR E3 ubiquitin protein ligase)
- REN (renin)
- SCNN1A (sodium channel epithelial 1 subunit alpha)
- SCNN1B (sodium channel epithelial 1 subunit beta)
- SCNN1G (sodium channel epithelial 1 subunit gamma)
- UBE2K (ubiquitin conjugating enzyme E2 K)

Link: https://www.disgenet.org/browser/0/1/0/C0221043
